ESR1 (Homo sapiens): relations recorded in curated interaction databases (part 4 of 4)

ESR1 interacts with SEMG1 (IntAct) [PMID 25604459]; SEMG2 (IntAct) [PMID 25604459]; SENP3 (IntAct/BioGRID) [PMID 31527615]; SENP5 (IntAct) [PMID 21217774]; SEPTIN11 (IntAct/BioGRID) [PMID 31527615]; SEPTIN2 (BioGRID) [PMID 20348541]; SEPTIN3 (IntAct/BioGRID) [PMID 31527615]; SEPTIN5 (IntAct/BioGRID) [PMID 31527615]; SEPTIN8 (BioGRID) [PMID 20348541]; SERBP1 (IntAct/BioGRID) [PMID 20348541, 31527615, 33731348]; SERPINB4 (IntAct/BioGRID) [PMID 21182205]; SERPINB5 (IntAct/BioGRID) [PMID 25640309]; SERPINH1 (IntAct/BioGRID) [PMID 21182205, 31527615]; SET (IntAct/BioGRID) [PMID 20348541, 31527615]; SETD2 (IntAct/BioGRID) [PMID 31527615]; SETD5 (IntAct/BioGRID) [PMID 31527615]; SETD7 (BioGRID) [PMID 18471979, 24101509]; SETX (IntAct/BioGRID) [PMID 31527615]; SF1 (BIND/IntAct/BioGRID) [PMID 15808510, 21182203, 23403292]; SF3A2 (IntAct/BioGRID) [PMID 31527615]; SF3B1 (IntAct/BioGRID) [PMID 21182205, 23403292]; SF3B4 (BioGRID) [PMID 23403292]; SF3B5 (IntAct/BioGRID) [PMID 31527615]; SF3B6 (IntAct/BioGRID) [PMID 31527615]; SFI1 (BIND) [PMID 16009131].
ESR1 interacts with SFN (IntAct/BioGRID) [PMID 21182205]; SFPQ (IntAct/BioGRID) [PMID 20348541, 25604459]; SFR1 (BioGRID) [PMID 23874500]; SFSWAP (IntAct/BioGRID) [PMID 31527615]; SGF29 (IntAct/BioGRID) [PMID 31527615]; SGK3 (BioGRID) [PMID 21084382]; SGPL1 (IntAct/BioGRID) [PMID 31527615, 33731348]; SHANK2 (IntAct/BioGRID) [PMID 31527615]; SHARPIN (BioGRID) [PMID 29100376]; SHC1 (IntAct/BioGRID/HPRD) [PMID 11773443, 16113100, 20935677]; SHKBP1 (IntAct/BioGRID) [PMID 31527615]; SHMT2 (BioGRID) [PMID 20348541]; SHOC2 (IntAct/BioGRID) [PMID 21182205]; SHROOM3 (IntAct/BioGRID) [PMID 31527615]; SIGLEC10 (IntAct/BioGRID) [PMID 28514442, 33961781]; SIN3A (BioGRID) [PMID 16469706, 19620290]; SIN3B (IntAct/BioGRID) [PMID 16469706, 31527615]; SIPA1 (IntAct/BioGRID) [PMID 34591612]; SIPA1L1 (IntAct/BioGRID) [PMID 31527615]; SIPA1L3 (IntAct/BioGRID) [PMID 31527615]; SIRT1 (BioGRID) [PMID 21920899, 33731348]; SIRT7 (IntAct/BioGRID) [PMID 31527615]; SIX4 (IntAct/BioGRID) [PMID 31527615]; SKI (BioGRID) [PMID 22227247]; SKIC2 (IntAct/BioGRID) [PMID 31527615].
ESR1 interacts with SKIC3 (IntAct/BioGRID) [PMID 31527615]; SKIC8 (IntAct/BioGRID) [PMID 31527615]; SKIL (BioGRID) [PMID 22227247]; SKP1 (IntAct/BioGRID) [PMID 23770852, 31527615]; SKP2 (BioGRID) [PMID 23770852]; SLAIN2 (IntAct/BioGRID) [PMID 31527615, 33731348]; SLC12A2 (IntAct/BioGRID) [PMID 31527615]; SLC1A2 (BIND) [PMID 15808510]; SLC25A1 (IntAct/BioGRID) [PMID 31527615]; SLC25A10 (IntAct/BioGRID) [PMID 31527615]; SLC25A11 (IntAct/BioGRID) [PMID 31527615, 33731348]; SLC25A13 (IntAct/BioGRID) [PMID 31527615, 33731348]; SLC25A19 (BIND) [PMID 15304487]; SLC25A20 (BioGRID) [PMID 23178685]; SLC25A24 (IntAct/BioGRID) [PMID 31527615]; SLC25A3 (IntAct/BioGRID) [PMID 31527615, 33731348]; SLC25A40 (IntAct/BioGRID) [PMID 31527615]; SLC25A5 (IntAct/BioGRID) [PMID 21182205, 33731348]; SLC25A6 (IntAct/BioGRID) [PMID 25604459, 33731348]; SLC2A1 (IntAct/BioGRID) [PMID 31527615]; SLC30A6 (IntAct/BioGRID) [PMID 31527615]; SLC30A7 (IntAct/BioGRID) [PMID 31527615]; SLC30A9 (HPRD) [PMID 15988012]; SLC35E1 (IntAct/BioGRID) [PMID 31527615]; SLC35F6 (BIND/IntAct/BioGRID) [PMID 15345050, 31527615].
ESR1 interacts with SLC37A1 (BIND) [PMID 15304487, 15345050, 16009131]; SLC39A11 (IntAct/BioGRID) [PMID 31527615]; SLC3A2 (BIND/IntAct/BioGRID) [PMID 15808510, 31527615]; SLC4A1AP (IntAct/BioGRID) [PMID 31527615]; SLC4A2 (BioGRID) [PMID 23403292]; SLC4A7 (IntAct/BioGRID) [PMID 31527615]; SLC5A6 (IntAct/BioGRID) [PMID 31527615]; SLC6A5 (BIND) [PMID 15808510]; SLC7A5 (IntAct/BioGRID) [PMID 31527615]; SLC9A1 (IntAct/BioGRID) [PMID 31527615]; SMAD2 (BioGRID/HPRD) [PMID 11555647, 20207742]; SMAD3 (BioGRID/HPRD) [PMID 11555647, 20207742]; SMAD4 (HPRD) [PMID 11555647]; SMARCA2 (IntAct/BioGRID/HPRD) [PMID 9099865, 31527615]; SMARCA4 (BioGRID/HPRD) [PMID 9099865, 11003650]; SMARCA5 (BioGRID) [PMID 33731348]; SMARCD1 (IntAct/BioGRID) [PMID 12917342]; SMARCD2 (BioGRID) [PMID 33731348]; SMARCD3 (BioGRID/HPRD) [PMID 14701856, 17363140]; SMARCE1 (IntAct/BioGRID/HPRD) [PMID 12145209, 16538531, 17363140, 23403292, 31527615]; SMC1A (BioGRID) [PMID 20348541]; SMC2 (BioGRID) [PMID 26166704]; SMC3 (BioGRID) [PMID 20348541]; SMC4 (IntAct/BioGRID) [PMID 26166704, 31527615]; SMCHD1 (BioGRID) [PMID 33731348].
ESR1 interacts with SMG6 (IntAct/BioGRID) [PMID 31527615]; SMN1 (IntAct/BioGRID) [PMID 31527615]; SMN2 (IntAct/BioGRID) [PMID 31527615]; SMU1 (IntAct/BioGRID) [PMID 31527615]; SMURF1 (BioGRID) [PMID 20207742, 29433542]; SMYD2 (BioGRID) [PMID 24101509]; SMYD3 (BioGRID) [PMID 19509295]; SNAP23 (IntAct/BioGRID) [PMID 31527615]; SNAP29 (BIND) [PMID 16009131]; SND1 (IntAct/BioGRID) [PMID 20348541, 31527615]; SNIP1 (IntAct/BioGRID) [PMID 31527615]; SNRPC (BioGRID) [PMID 23403292]; SNRPD1 (IntAct/BioGRID) [PMID 21182205]; SNRPD3 (BioGRID) [PMID 23403292]; SNRPE (IntAct/BioGRID) [PMID 23403292, 31527615]; SNRPG (IntAct/BioGRID) [PMID 31527615]; SNRPN (BioGRID) [PMID 26487511]; SNTB2 (IntAct/BioGRID) [PMID 31527615]; SNW1 (IntAct/BioGRID) [PMID 19934264, 33731348]; SNX6 (BioGRID) [PMID 20348541]; SOD1 (BIND) [PMID 15304487, 15345050, 16009131]; SON (IntAct/BioGRID) [PMID 31527615]; SOS1 (HPRD) [PMID 15173068]; SOS2 (BioGRID) [PMID 15173068]; SP1 (IntAct/BioGRID/HPRD) [PMID 9328340, 9611253, 10681512, 15084343, 15557281, 15637147 and 8 more].
ESR1 interacts with SP110 (BIND) [PMID 15345050]; SP2 (BioGRID) [PMID 15987735]; SP3 (IntAct/BioGRID/HPRD) [PMID 10816575, 16651265, 31527615]; SPATS2 (IntAct/BioGRID) [PMID 31527615]; SPATS2L (IntAct/BioGRID) [PMID 31527615]; SPCS3 (IntAct/BioGRID) [PMID 31527615]; SPECC1 (IntAct/BioGRID) [PMID 31527615, 34591612]; SPECC1L (IntAct/BioGRID) [PMID 31527615]; SPEG (BIND) [PMID 15345050]; SPEN (IntAct/BioGRID) [PMID 31527615]; SPI1 (BIND) [PMID 15808510]; SPIRE1 (IntAct/BioGRID) [PMID 31527615]; SPOP (BioGRID) [PMID 18414007, 25766326, 33069770]; SPRR2A (IntAct/BioGRID) [PMID 31527615, 33731348]; SPTAN1 (IntAct/BioGRID) [PMID 21182205]; SPTBN1 (IntAct/BioGRID) [PMID 21182205, 33731348]; SPTY2D1 (IntAct/BioGRID) [PMID 31527615]; SQOR (IntAct/BioGRID) [PMID 31527615]; SQSTM1 (IntAct/BioGRID) [PMID 31527615, 32592217]; SRA1 (BioGRID) [PMID 20398657]; SRBD1 (IntAct/BioGRID) [PMID 31527615]; SRC (IntAct/DIP/BioGRID/HPRD) [PMID 7539106, 11013076, 11032808, 11564893, 12630920, 14766010 and 16 more]; SREBF1 (BIND/HPRD) [PMID 12021179, 15304487]; SREK1 (IntAct/BioGRID) [PMID 31527615]; SRFBP1 (IntAct/BioGRID) [PMID 31527615].
ESR1 interacts with SRGAP2 (IntAct/BioGRID) [PMID 31527615]; SRP14 (BioGRID) [PMID 33731348]; SRP19 (IntAct/BioGRID) [PMID 31527615]; SRP54 (IntAct/BioGRID) [PMID 31527615]; SRP68 (IntAct/BioGRID) [PMID 31527615]; SRP72 (IntAct/BioGRID) [PMID 31527615]; SRP9 (IntAct/BioGRID) [PMID 31527615]; SRPK1 (IntAct/BioGRID) [PMID 21182205, 31527615, 33731348]; SRPK2 (IntAct/BioGRID) [PMID 21182205, 31527615, 33731348]; SRPRA (IntAct/BioGRID) [PMID 31527615]; SRPRB (BioGRID) [PMID 33731348]; SRRM1 (IntAct/BioGRID) [PMID 21182205]; SRRM2 (IntAct/BioGRID) [PMID 21182205]; SRRT (IntAct/BioGRID) [PMID 31527615]; SRSF1 (IntAct/BioGRID) [PMID 21182205]; SRSF10 (IntAct/BioGRID) [PMID 31527615]; SRSF2 (IntAct/BioGRID) [PMID 21182205, 31527615]; SRSF3 (IntAct/BioGRID) [PMID 21182205]; SRSF5 (IntAct/BioGRID) [PMID 21182205]; SRSF6 (IntAct/BioGRID) [PMID 21182205, 23403292]; SRSF7 (IntAct/BioGRID) [PMID 21182205]; SSB (BioGRID) [PMID 33731348]; SSBP1 (BioGRID) [PMID 33731348]; SSBP3 (IntAct/BioGRID) [PMID 31527615]; SSR1 (IntAct/BioGRID) [PMID 31527615].
ESR1 interacts with SSR3 (IntAct/BioGRID) [PMID 31527615]; SSRP1 (IntAct/BioGRID) [PMID 31527615]; STAG2 (IntAct/BioGRID) [PMID 31527615]; STAR (BIND) [PMID 15808510]; STAT1 (IntAct/BioGRID) [PMID 25303530, 31527615]; STAT3 (BioGRID) [PMID 11429412, 19876927, 21173433, 23874500]; STAT5A (BIND/IntAct/BioGRID/HPRD) [PMID 11682624, 15304355]; STAU1 (IntAct/BioGRID) [PMID 21182203, 21182205, 33731348]; STAU2 (IntAct/BioGRID) [PMID 31527615]; STIP1 (IntAct/BioGRID) [PMID 31527615]; STK11IP (BIND) [PMID 15345050]; STK38 (BioGRID) [PMID 33731348]; STOM (IntAct/BioGRID) [PMID 26487511, 31527615]; STRAP (BioGRID) [PMID 33731348]; STRIP1 (IntAct/BioGRID) [PMID 31527615]; STRN (IntAct/BioGRID/HPRD) [PMID 15569929, 31527615]; STRN3 (IntAct/BioGRID) [PMID 31527615]; STRN4 (IntAct/BioGRID) [PMID 31527615]; STT3A (BIND) [PMID 15666801]; STT3B (IntAct/BioGRID) [PMID 31527615]; STUB1 (BioGRID/HPRD) [PMID 15538384, 16037132, 18388150, 23403292, 27483141, 33987175]; STX16 (IntAct/BioGRID) [PMID 31527615]; STX18 (IntAct/BioGRID) [PMID 31527615]; STX6 (IntAct/BioGRID) [PMID 31527615]; SUMO1 (IntAct/BioGRID) [PMID 31527615].
ESR1 interacts with SUMO2 (IntAct) [PMID 26153859]; SUMO4 (IntAct/BioGRID) [PMID 31527615]; SUN2 (IntAct/BioGRID) [PMID 31527615]; SUPT16H (IntAct/BioGRID) [PMID 21182205]; SUPT20H (IntAct/BioGRID) [PMID 31527615]; SUPT3H (IntAct/BioGRID) [PMID 31527615]; SUPT6H (IntAct/BioGRID) [PMID 24441044, 31527615]; SUPT7L (IntAct/BioGRID) [PMID 31527615]; SURF6 (IntAct/BioGRID) [PMID 31527615]; SUSD2 (BIND) [PMID 16009131]; SUV39H1 (BioGRID) [PMID 24101509]; SUZ12 (IntAct/BioGRID) [PMID 26389696, 31527615]; SVIL (BioGRID) [PMID 11792840, 33731348]; SYNCRIP (IntAct/BioGRID) [PMID 20348541, 21182205, 26487511]; SYNE1 (IntAct/BioGRID) [PMID 31527615]; SYNE2 (BioGRID) [PMID 31527615]; SYNGR2 (IntAct/BioGRID) [PMID 31527615]; SYNJ1 (BIND) [PMID 15304487, 15345050, 16009131]; SYT7 (IntAct/BioGRID) [PMID 31527615]; SYT8 (BIND) [PMID 15808510]; TAB1 (BioGRID) [PMID 33731348]; TAB2 (BioGRID) [PMID 16469706, 22249258, 27992601]; TAB3 (BioGRID) [PMID 26389696]; TACC1 (IntAct) [PMID 20078863]; TACSTD2 (IntAct/BioGRID) [PMID 31527615].
ESR1 interacts with TADA2B (IntAct/BioGRID) [PMID 31527615]; TADA3 (IntAct/BioGRID) [PMID 12034840, 18089809, 20413580, 31527615]; TAF10 (IntAct/BioGRID/HPRD) [PMID 7923369, 31527615]; TAF15 (IntAct/BioGRID) [PMID 31527615]; TAF1A (BioGRID) [PMID 12511607]; TAF1B (BioGRID) [PMID 12511607]; TAF1C (IntAct/BioGRID) [PMID 31527615]; TAF1L (IntAct/BioGRID) [PMID 31527615]; TAF2 (IntAct/BioGRID) [PMID 9765300, 31527615]; TAF4 (IntAct/BioGRID) [PMID 31527615, 33731348]; TAF5 (IntAct/BioGRID) [PMID 31527615]; TAF5L (IntAct/BioGRID) [PMID 31527615]; TAF6 (IntAct/BioGRID) [PMID 31527615]; TAF6L (IntAct/BioGRID) [PMID 31527615]; TAF8 (IntAct/BioGRID) [PMID 31527615]; TAF9 (IntAct/BioGRID) [PMID 31527615]; TANC1 (IntAct/BioGRID) [PMID 31527615]; TAOK1 (BIND) [PMID 15304487]; TAOK2 (IntAct/BioGRID) [PMID 31527615]; TAP1 (HPRD) [PMID 9774463]; TAPBP (IntAct/BioGRID) [PMID 31527615]; TARBP2 (IntAct/BioGRID) [PMID 31527615]; TARDBP (BioGRID) [PMID 23403292]; TASOR (IntAct/BioGRID) [PMID 31527615]; TASP1 (IntAct/BioGRID) [PMID 31527615].
ESR1 interacts with TBC1D10A (IntAct/BioGRID) [PMID 31527615]; TBC1D3 (BIND) [PMID 15304487]; TBC1D30 (IntAct/BioGRID) [PMID 31527615]; TBK1 (BioGRID) [PMID 26186972]; TBL1XR1 (IntAct/BioGRID) [PMID 16469706, 23403292, 31527615]; TBL1Y (IntAct/BioGRID) [PMID 31527615]; TBL2 (IntAct/BioGRID) [PMID 21182205, 31527615, 33731348]; TBL3 (IntAct/BioGRID) [PMID 31527615]; TBP (IntAct/BioGRID/HPRD) [PMID 9259327, 11595744, 31527615]; TBR1 (IntAct) [PMID 25604459]; TBX2 (IntAct/BioGRID) [PMID 31527615]; TCERG1 (IntAct/BioGRID) [PMID 20348541, 31527615]; TCF20 (HPRD) [PMID 15831449]; TCN1 (BIND) [PMID 15808510]; TCOF1 (IntAct/BioGRID) [PMID 21182205]; TDG (IntAct/BioGRID/HPRD) [PMID 12874288, 16282588]; TDRD3 (IntAct/BioGRID) [PMID 31527615]; TDRKH (IntAct/BioGRID) [PMID 31527615]; TECR (IntAct/BioGRID) [PMID 21182205]; TEFM (IntAct/BioGRID) [PMID 31527615]; TEKT5 (IntAct/BioGRID) [PMID 31527615]; TELO2 (BIND) [PMID 15345050]; TENT4B (IntAct/BioGRID) [PMID 31527615]; TERF2 (IntAct/BioGRID) [PMID 31527615]; TERF2IP (IntAct/BioGRID) [PMID 31527615].
ESR1 interacts with TEX10 (IntAct/BioGRID) [PMID 31527615]; TF (IntAct/BioGRID) [PMID 21182205]; TFAM (IntAct/BioGRID) [PMID 31527615]; TFAP2C (IntAct/BioGRID) [PMID 23403292, 25303530, 31527615]; TFAP2D (IntAct/BioGRID) [PMID 31527615]; TFB1M (IntAct/BioGRID) [PMID 31527615]; TFB2M (IntAct/BioGRID) [PMID 31527615]; TFF1 (BIND) [PMID 10490106, 15304487, 15345050, 15940264, 16009131]; TFF2 (BIND) [PMID 15345050]; TFF3 (BIND) [PMID 15345050]; TFIP11 (IntAct/BioGRID) [PMID 31527615]; TFPT (IntAct/BioGRID) [PMID 31527615]; TFRC (IntAct/BioGRID) [PMID 21182205]; THAP12 (IntAct/BioGRID) [PMID 31527615]; THEM6 (IntAct/BioGRID) [PMID 21182205, 31527615]; THOC3 (IntAct/BioGRID) [PMID 31527615]; THRA (HPRD) [PMID 9717844]; THRAP3 (IntAct/BioGRID) [PMID 21182205, 33731348]; THRB (HPRD) [PMID 9717844]; TIA1 (BioGRID) [PMID 26487511]; TIAL1 (IntAct/BioGRID) [PMID 31527615]; TIMP3 (BIND) [PMID 16009131]; TLE1 (BioGRID) [PMID 23403292]; TLE3 (IntAct/BioGRID) [PMID 23403292, 26153859]; TLN1 (IntAct/BioGRID) [PMID 31527615].
ESR1 interacts with TM9SF3 (IntAct/BioGRID) [PMID 31527615]; TMA16 (IntAct/BioGRID) [PMID 31527615]; TMCC1 (IntAct/BioGRID) [PMID 31527615]; TMCO1 (IntAct/BioGRID) [PMID 31527615]; TMED10 (IntAct/BioGRID) [PMID 31527615, 33731348]; TMED2 (IntAct/BioGRID) [PMID 31527615]; TMED7 (IntAct/BioGRID) [PMID 31527615]; TMED9 (IntAct/BioGRID) [PMID 31527615]; TMEM120A (IntAct/BioGRID) [PMID 31527615]; TMEM161A (IntAct/BioGRID) [PMID 31527615]; TMEM205 (IntAct/BioGRID) [PMID 31527615]; TMEM214 (IntAct/BioGRID) [PMID 31527615]; TMEM266 (IntAct/BioGRID) [PMID 31527615]; TMEM41B (BIND) [PMID 15808510]; TMEM50A (IntAct/BioGRID) [PMID 31527615]; TMEM50B (BIND) [PMID 15304487, 15345050, 16009131]; TMF1 (IntAct/BioGRID) [PMID 31527615]; TMOD3 (BioGRID) [PMID 26487511, 33731348]; TMPO (BioGRID) [PMID 23403292, 33731348]; TMX2 (IntAct/BioGRID) [PMID 31527615]; TNFRSF10B (BIND) [PMID 15808510]; TNFRSF14 (HPRD) [PMID 12093804]; TNKS1BP1 (BioGRID) [PMID 23403292]; TNRC6A (BIND/IntAct/BioGRID) [PMID 15345050, 31527615]; TNRC6B (IntAct/BioGRID) [PMID 31527615].
ESR1 interacts with TNS1 (BIND) [PMID 15345050]; TOE1 (IntAct/BioGRID) [PMID 31527615]; TOLLIP (IntAct/BioGRID) [PMID 31527615]; TOM1 (BIND/IntAct/BioGRID) [PMID 16009131, 31527615, 34591612]; TOM1L2 (IntAct/BioGRID) [PMID 34591612]; TOMM22 (IntAct/BioGRID) [PMID 31527615]; TOMM40 (IntAct/BioGRID) [PMID 31527615]; TOMM70 (IntAct/BioGRID) [PMID 31527615]; TOP1 (IntAct/BioGRID) [PMID 21182205, 33731348]; TOP2A (IntAct/BioGRID) [PMID 21182205]; TOP2B (IntAct/BioGRID) [PMID 16794079, 21182205]; TOPBP1 (IntAct/BioGRID) [PMID 20348541, 31527615]; TP53 (BIND/BioGRID/HPRD) [PMID 10766163, 17545634, 21761334, 26556313]; TP53BP1 (BioGRID) [PMID 27420286]; TP53I11 (IntAct/BioGRID) [PMID 31527615]; TP53I3 (BIND) [PMID 15345050]; TP53INP1 (BIND) [PMID 15808510]; TPM1 (IntAct/BioGRID) [PMID 31527615]; TPM3 (IntAct/BioGRID) [PMID 31527615]; TPP1 (IntAct/BioGRID) [PMID 31527615]; TPX2 (IntAct/BioGRID) [PMID 31527615]; TRA2A (BioGRID) [PMID 33731348]; TRAF3 (BioGRID) [PMID 26186972]; TRAF6 (BioGRID) [PMID 19331827]; TRAM1 (IntAct/BioGRID) [PMID 11014206, 12612084, 31527615].
ESR1 interacts with TRIM11 (BioGRID) [PMID 32599554]; TRIM24 (BIND/IntAct/DIP/BioGRID/HPRD) [PMID 8598193, 9115274, 9259327, 9774463, 10598587, 21164480 and 2 more]; TRIM25 (IntAct/BioGRID) [PMID 17418098, 31527615]; TRIM26 (IntAct/BioGRID) [PMID 31527615]; TRIM27 (IntAct/BioGRID) [PMID 31527615]; TRIM28 (BioGRID/HPRD) [PMID 9774463, 33731348]; TRIM3 (BioGRID) [PMID 34508066, 35392925]; TRIM32 (IntAct/BioGRID) [PMID 31527615]; TRIM33 (IntAct/BioGRID) [PMID 23403292, 31527615]; TRIM5 (BIND) [PMID 15808510]; TRIM55 (BIND) [PMID 15808510]; TRIM56 (IntAct/BioGRID) [PMID 31527615]; TRIM59 (HPRD) [PMID 15941852]; TRIM6 (BIND) [PMID 15808510]; TRIM8 (BioGRID) [PMID 33163282]; TRIOBP (IntAct/BioGRID) [PMID 31527615]; TRIP12 (IntAct/BioGRID) [PMID 21182205]; TRIP4 (IntAct/BioGRID/HPRD) [PMID 10454579, 31527615]; TRIP6 (IntAct/BioGRID) [PMID 31527615]; TRMT10C (IntAct/BioGRID) [PMID 31527615]; TRMT1L (IntAct/BioGRID) [PMID 31527615, 33731348]; TRPM4 (IntAct/BioGRID) [PMID 31527615]; TRPS1 (IntAct/BioGRID) [PMID 23403292, 26153859, 31527615]; TRRAP (BIND/IntAct/BioGRID/HPRD) [PMID 11931763, 12738788, 31527615]; TSC1 (BioGRID) [PMID 15851513].
ESR1 interacts with TSC2 (BioGRID/HPRD) [PMID 15039427, 15851513]; TSGA10 (BIND) [PMID 15345050]; TSPAN32 (BIND) [PMID 15808510]; TSPO (BIND) [PMID 16009131]; TSPYL1 (IntAct/BioGRID) [PMID 31527615, 33731348]; TSR1 (IntAct/BioGRID) [PMID 31527615]; TTC5 (BioGRID) [PMID 21147850]; TTF1 (IntAct/BioGRID) [PMID 31527615]; TTK (BioGRID) [PMID 26487511]; TTN (IntAct/BioGRID) [PMID 25604459, 33731348]; TUBA1A (BioGRID) [PMID 15556606]; TUBA1B (IntAct/BioGRID/HPRD) [PMID 15556606, 25604459, 31527615]; TUBA1C (IntAct/BioGRID) [PMID 20348541, 31527615]; TUBAL3 (IntAct) [PMID 25604459]; TUBB (BioGRID/HPRD) [PMID 15556606, 20348541]; TUBB1 (BioGRID) [PMID 15556606]; TUBB3 (IntAct) [PMID 25604459]; TUBB6 (IntAct/BioGRID) [PMID 25604459, 31527615]; TUBB8 (IntAct/BioGRID) [PMID 31527615]; TUBG1 (BioGRID) [PMID 25499220]; TUFM (IntAct/BioGRID) [PMID 31527615]; TWF1 (IntAct/BioGRID) [PMID 31527615]; TWNK (IntAct/BioGRID) [PMID 31527615]; TXN (IntAct/BioGRID) [PMID 31527615]; TXNDC12 (BioGRID) [PMID 33731348].
ESR1 interacts with TXNDC17 (BioGRID) [PMID 23403292]; TXNRD1 (IntAct/BioGRID) [PMID 15199063, 26389696]; U2AF2 (IntAct/BioGRID) [PMID 21182205]; U2SURP (IntAct/BioGRID) [PMID 21182205, 23403292]; UACA (IntAct/BioGRID) [PMID 31527615]; UBA52 (DIP) [PMID 17392432]; UBAP2L (IntAct/BioGRID) [PMID 21182205]; UBB (IntAct/DIP) [PMID 17392432, 21182205]; UBC (IntAct/DIP) [PMID 17392432]; UBE2I (BIND/BioGRID/HPRD) [PMID 15345050, 15666801, 15961505]; UBE3A (DIP/BioGRID) [PMID 9891052, 16314411, 16772533, 22865929, 23542176, 29388081 and 2 more]; UBE3C (BioGRID) [PMID 26389696]; UBE4B (IntAct/BioGRID) [PMID 25640309]; UBN2 (IntAct/BioGRID) [PMID 31527615]; UBP1 (IntAct/BioGRID) [PMID 31527615]; UBQLN1 (IntAct/BioGRID) [PMID 31527615]; UBTF (IntAct/BioGRID) [PMID 21182205]; UBXN4 (IntAct/BioGRID) [PMID 31527615]; UFL1 (IntAct/BioGRID) [PMID 31527615]; UHRF1 (BioGRID) [PMID 35666346]; UIMC1 (IntAct/BioGRID) [PMID 17311814, 31527615]; ULBP2 (IntAct/BioGRID) [PMID 31527615]; UNC45A (IntAct/BioGRID) [PMID 21182205, 31527615]; UNC93B1 (IntAct/BioGRID) [PMID 31527615]; UNK (IntAct/BioGRID) [PMID 31527615].
ESR1 interacts with UPF1 (IntAct/BioGRID) [PMID 21182205, 33731348]; UPF2 (BioGRID) [PMID 33731348]; UQCRC1 (IntAct/BioGRID) [PMID 31527615]; UQCRC2 (IntAct/BioGRID) [PMID 31527615]; UQCRFS1 (IntAct/BioGRID) [PMID 31527615]; URB1 (BIND/IntAct/BioGRID) [PMID 15304487, 15345050, 16009131, 31527615]; URB1-AS1 (BIND) [PMID 15304487, 15345050, 16009131]; URB2 (IntAct/BioGRID) [PMID 31527615]; USF1 (HPRD) [PMID 15111769]; USP1 (BioGRID) [PMID 33123289]; USP10 (IntAct/BioGRID) [PMID 31527615, 33731348]; USP14 (BioGRID) [PMID 36423684]; USP16 (BioGRID) [PMID 26389696]; USP30 (IntAct/BioGRID) [PMID 31527615]; USP36 (IntAct/BioGRID) [PMID 31527615]; USP37 (BioGRID) [PMID 36221793]; USP6NL (IntAct/BioGRID) [PMID 31527615]; USP7 (IntAct/BioGRID) [PMID 23403292, 31518603, 31527615]; USP8 (BioGRID) [PMID 35786929]; UTP14A (IntAct/BioGRID) [PMID 21182203, 31527615]; UTP15 (IntAct/BioGRID) [PMID 31527615]; UTP20 (IntAct/BioGRID) [PMID 31527615]; UTP23 (IntAct/BioGRID) [PMID 31527615]; UTP25 (IntAct/BioGRID) [PMID 31527615]; UTP3 (IntAct/BioGRID) [PMID 21182205, 31527615].
ESR1 interacts with UTP4 (IntAct/BioGRID) [PMID 31527615]; UTRN (IntAct/BioGRID) [PMID 31527615]; UTS2 (IntAct/BioGRID) [PMID 31527615]; UVRAG (BIND) [PMID 15808510]; UXS1 (IntAct/BioGRID) [PMID 31527615]; UXT (IntAct) [PMID 28106301]; VANGL1 (IntAct/BioGRID) [PMID 31527615]; VAPA (IntAct/BioGRID) [PMID 31527615]; VARS1 (IntAct/BioGRID) [PMID 31527615]; VAV3 (IntAct/BioGRID) [PMID 18518979]; VCP (BioGRID) [PMID 20348541]; VDAC2 (IntAct/BioGRID) [PMID 31527615]; VDAC3 (IntAct/BioGRID) [PMID 31527615]; VEZF1 (IntAct/BioGRID) [PMID 31527615]; VIRMA (IntAct/BioGRID) [PMID 31527615]; VKORC1 (IntAct/BioGRID) [PMID 31527615]; VMP1 (IntAct/BioGRID) [PMID 31527615]; VPS13D (IntAct/BioGRID) [PMID 21182205]; VPS45 (IntAct/BioGRID) [PMID 31527615]; VPS72 (IntAct/BioGRID) [PMID 31527615]; VRK2 (IntAct/BioGRID) [PMID 31527615]; VRK3 (IntAct/BioGRID) [PMID 31527615]; WASF2 (IntAct/BioGRID) [PMID 31527615]; WBP2 (BioGRID) [PMID 16772533]; WDR11 (IntAct/BioGRID) [PMID 31527615].
ESR1 interacts with WDR12 (IntAct/BioGRID) [PMID 31527615]; WDR18 (IntAct/BioGRID) [PMID 21182205]; WDR20 (IntAct/BioGRID) [PMID 31527615]; WDR26 (IntAct) [PMID 25604459]; WDR3 (IntAct/BioGRID) [PMID 31527615]; WDR36 (IntAct/BioGRID) [PMID 21182205, 31527615]; WDR43 (IntAct/BioGRID) [PMID 31527615]; WDR5 (BioGRID) [PMID 16603732, 21502505, 33731348]; WDR55 (IntAct/BioGRID) [PMID 31527615]; WDR5B (IntAct) [PMID 16603732]; WDR75 (IntAct/BioGRID) [PMID 31527615]; WDR77 (IntAct/BioGRID) [PMID 31527615, 33731348]; WDR82 (IntAct/BioGRID) [PMID 31527615]; WDR89 (IntAct/BioGRID) [PMID 31527615]; WEE1 (BIND) [PMID 15808510]; WFS1 (IntAct) [PMID 32814053]; WHAMM (IntAct/BioGRID) [PMID 31527615]; WIPI1 (BioGRID/HPRD) [PMID 15602573]; WIZ (IntAct/BioGRID) [PMID 31527615]; WRAP53 (IntAct/BioGRID) [PMID 31527615]; WRN (IntAct/BioGRID) [PMID 31527615]; WRNIP1 (IntAct) [PMID 25604459]; WWP2 (BIND) [PMID 15345050]; XAB2 (IntAct/BioGRID) [PMID 31527615]; XAF1 (BioGRID) [PMID 35430604].
ESR1 interacts with XBP1 (BIND/BioGRID/HPRD) [PMID 12954762, 16009131]; XPC (IntAct/BioGRID) [PMID 31527615]; XPO1 (BioGRID) [PMID 22266855]; XPR1 (IntAct/BioGRID) [PMID 31527615]; XRCC1 (IntAct/BioGRID) [PMID 31527615]; XRCC5 (BioGRID) [PMID 16794079, 33731348]; XRCC6 (BIND/BioGRID) [PMID 16009131, 16794079, 33731348]; XRN1 (IntAct/BioGRID) [PMID 31527615]; XRN2 (BioGRID) [PMID 33731348]; YARS1 (BioGRID) [PMID 20348541]; YBX1 (IntAct/BioGRID) [PMID 21182205, 33731348]; YBX3 (IntAct/BioGRID) [PMID 21182205, 33731348]; YES1 (IntAct/BioGRID) [PMID 31527615]; YME1L1 (IntAct/BioGRID) [PMID 31527615, 33731348]; YTHDC1 (IntAct/BioGRID) [PMID 31527615]; YTHDC2 (IntAct/BioGRID) [PMID 31527615]; YTHDF1 (BioGRID) [PMID 26487511]; YTHDF2 (IntAct/BioGRID) [PMID 21182205]; YWHAB (BioGRID) [PMID 23403292]; YWHAE (IntAct/BioGRID) [PMID 31527615]; YWHAG (IntAct/BioGRID) [PMID 31527615]; YWHAH (BIND/HPRD) [PMID 11266503, 16009131]; YWHAQ (IntAct/BioGRID) [PMID 11266503, 31527615, 33731348]; YWHAZ (IntAct/BioGRID) [PMID 25604459, 33731348]; ZBED6 (IntAct/BioGRID) [PMID 31527615].
ESR1 interacts with ZBTB1 (BioGRID) [PMID 32690611]; ZBTB11 (IntAct/BioGRID) [PMID 31527615]; ZBTB16 (BioGRID/HPRD) [PMID 14521715]; ZBTB17 (DIP/BioGRID/HPRD) [PMID 11117529, 21811581]; ZBTB2 (BioGRID) [PMID 33301849]; ZBTB7A (IntAct/BioGRID) [PMID 31527615]; ZBTB7B (IntAct/BioGRID) [PMID 31527615]; ZC3H11A (IntAct/BioGRID) [PMID 31527615]; ZC3H14 (IntAct/BioGRID) [PMID 31527615]; ZC3H15 (IntAct/BioGRID) [PMID 31527615]; ZC3H7A (IntAct/BioGRID) [PMID 31527615]; ZC3H7B (IntAct/BioGRID) [PMID 31527615]; ZC3HAV1 (IntAct/BioGRID) [PMID 21182203, 31527615]; ZCCHC8 (IntAct/BioGRID) [PMID 31527615]; ZCCHC9 (IntAct/BioGRID) [PMID 31527615]; ZDHHC21 (BioGRID) [PMID 22031296]; ZDHHC7 (BioGRID) [PMID 22031296]; ZFAT (BIND) [PMID 15808510]; ZFC3H1 (IntAct/BioGRID) [PMID 31527615]; ZFHX3 (IntAct/BioGRID) [PMID 31527615]; ZFP36L2 (IntAct/BioGRID) [PMID 31527615]; ZFP42 (BioGRID) [PMID 23403292]; ZFP91 (IntAct/BioGRID) [PMID 31527615]; ZGPAT (IntAct/BioGRID) [PMID 31527615]; ZHX1 (IntAct/BioGRID) [PMID 31527615].
ESR1 interacts with ZHX2 (IntAct/BioGRID) [PMID 31527615]; ZKSCAN1 (IntAct/BioGRID) [PMID 31527615]; ZMYM2 (IntAct/BioGRID) [PMID 31527615]; ZMYM3 (IntAct/BioGRID) [PMID 31527615]; ZMYM4 (IntAct/BioGRID) [PMID 31527615]; ZMYND8 (IntAct/BioGRID) [PMID 23403292, 26153859, 31527615]; ZNF131 (BioGRID) [PMID 23159625]; ZNF146 (IntAct/BioGRID) [PMID 31527615]; ZNF182 (BioGRID) [PMID 26389696]; ZNF185 (IntAct/BioGRID) [PMID 34591612]; ZNF207 (IntAct/BioGRID) [PMID 31527615]; ZNF217 (IntAct/BioGRID) [PMID 23403292, 31527615]; ZNF24 (IntAct/BioGRID) [PMID 31527615]; ZNF267 (BIND) [PMID 15345050]; ZNF277 (IntAct/BioGRID) [PMID 31527615]; ZNF281 (IntAct/BioGRID) [PMID 31527615]; ZNF318 (IntAct/BioGRID) [PMID 31527615]; ZNF326 (IntAct/BioGRID) [PMID 31527615]; ZNF346 (IntAct/BioGRID) [PMID 31527615]; ZNF366 (IntAct) [PMID 17085477]; ZNF385A (IntAct/BioGRID) [PMID 31527615]; ZNF398 (BioGRID/HPRD) [PMID 11779858]; ZNF48 (IntAct/BioGRID) [PMID 31527615]; ZNF512B (IntAct/BioGRID) [PMID 21182205]; ZNF574 (IntAct/BioGRID) [PMID 31527615].
ESR1 interacts with ZNF579 (IntAct/BioGRID) [PMID 31527615]; ZNF592 (IntAct/BioGRID) [PMID 31527615]; ZNF593 (IntAct/BioGRID) [PMID 31527615]; ZNF598 (IntAct/BioGRID) [PMID 31527615, 33731348]; ZNF622 (IntAct/BioGRID) [PMID 31527615]; ZNF652 (IntAct/BioGRID) [PMID 31527615]; ZNF687 (IntAct/BioGRID) [PMID 31527615]; ZNF767P (IntAct/BioGRID) [PMID 31527615]; ZNF768 (IntAct/BioGRID) [PMID 31527615]; ZNF787 (IntAct/BioGRID) [PMID 31527615]; ZNF800 (IntAct/BioGRID) [PMID 31527615]; ZNHIT3 (IntAct) [PMID 21182203]; ZNRD2 (IntAct/BioGRID) [PMID 31527615]; ZPR1 (BIND) [PMID 15808510]; ZRANB2 (IntAct/BioGRID) [PMID 31527615].
ESR1 is in a complex with BCAR1 (CORUM) [PMID 15020686]; BCL3 (CORUM) [PMID 16331275]; CAV1 (CORUM) [PMID 19595769]; CCNC (CORUM) [PMID 11867769]; CCNH (CORUM) [PMID 12527756]; CDK7 (CORUM) [PMID 12527756]; CDK8 (CORUM) [PMID 11867769]; CEBPB (CORUM) [PMID 18852215]; CHUK (CORUM) [PMID 15808510]; CTNNB1 (CORUM) [PMID 17852416]; EP300 (CORUM) [PMID 8876171, 11867769]; FOXO1 (CORUM) [PMID 11353774]; GRIP1 (CORUM) [PMID 10611355, 11477071]; HDAC2 (CORUM) [PMID 12527756]; IGF1R (CORUM) [PMID 14764897]; JUN (CORUM) [PMID 11477071]; KAT2A (CORUM) [PMID 11931763]; MDM2 (CORUM) [PMID 10766163, 26909605]; MDM4 (CORUM) [PMID 26909605]; MED1 (CORUM) [PMID 11867769, 11931763]; MED10 (CORUM) [PMID 11867769]; MED12 (CORUM) [PMID 11867769, 11931763]; MED13 (CORUM) [PMID 11867769, 11931763]; MED14 (CORUM) [PMID 11867769, 11931763]; MED16 (CORUM) [PMID 11867769, 11931763].
ESR1 is in a complex with MED17 (CORUM) [PMID 11867769, 11931763]; MED20 (CORUM) [PMID 11867769]; MED21 (CORUM) [PMID 11867769]; MED23 (CORUM) [PMID 11867769, 11931763]; MED24 (CORUM) [PMID 11867769, 11931763]; MED6 (CORUM) [PMID 11867769]; MED7 (CORUM) [PMID 11867769]; MNAT1 (CORUM) [PMID 12527756]; MTA1 (CORUM) [PMID 12527756]; NCOA1 (CORUM) [PMID 8876171, 11867769]; NCOA2 (IntAct) [PMID 11265755, 12630920, 14681455, 26733313]; NCOA3 (CORUM) [PMID 15808510, 16331275]; PIK3R1 (CORUM) [PMID 15020686]; RELA (CORUM) [PMID 16331275]; SHC1 (CORUM) [PMID 14764897]; SP1 (CORUM) [PMID 10681512]; SRC (CORUM) [PMID 15020686]; TP53 (CORUM) [PMID 10766163]; TRRAP (CORUM) [PMID 11931763]; VDAC1 (CORUM) [PMID 19595769].